keratosis palmoplantaris striata 3
Danio rerio, Alliance of Genome Resources disease annotations

A keratosis palmoplantaris striata that has material basis in heterozygous mutation in the keratin-1 gene (KRT1) on chromosome 12q13.

Identifier: DOID:0081110
Synonyms: Keratosis Palmoplantaris Striata III; KPPS3; palmoplantar keratoderma, striate form 3; palmoplantar keratoderma, striate form III; PPKS3; SPPK3
Parent terms: is a autosomal dominant disease; is a keratosis palmoplantaris striata
Evidence codes: IEA electronic annotation

Associated genes (3):
- krt5 (keratin 5): implicated via orthology, IEA based on KRT1 (Hsa)
- krt8 (keratin 8): implicated via orthology, IEA based on KRT1 (Hsa)
- zgc:158846 (zgc:158846): implicated via orthology, IEA based on KRT1 (Hsa)
